Organism: Aspergillus nidulans FGSC A4
Source: Gene Ontology annotations
Aspect: molecular function
Evidence codes: IEA electronic annotation

Genes annotated directly (1):
- ANIA_03601 (amidohydrolase family protein): enables, IEA

GO term: 6-methylsalicylate decarboxylase activity
Catalysis of the reaction: 6-methylsalicylate + H+ = 3-cresol + CO2.
Identifier: GO:0047596
Parent terms: is a carboxy-lyase activity
